GO term: C-5 sterol desaturase activity
Species: Gallus gallus
Database: Gene Ontology annotations
Description: Catalysis of the reaction: 5,7,24(28)-ergostatrienol + O2 + NADPH = 5,7,22,24(28)-ergostatetraenol + 2 H2O + NADP+.
Identifier: GO:0000248
Synonyms: sterol-C5-desaturase activity
Parent terms: is a sterol desaturase activity
Aspect: molecular function
Evidence codes: IBA biological aspect of ancestor

Genes annotated directly (1):
- SC5D (sterol-C5-desaturase): enables, IBA
